microRNA set: FXR2
Species: Homo sapiens
Database: miEAA, miRTarBase mature

microRNAs (29):
- hsa-miR-552-3p
- hsa-miR-5703
- hsa-miR-17-5p
- hsa-miR-6803-5p
- hsa-miR-4434
- hsa-miR-539-5p
- hsa-miR-4516
- hsa-miR-7110-5p
- hsa-miR-376c-3p
- hsa-miR-6751-5p
- hsa-let-7b-5p
- hsa-miR-324-3p
- hsa-miR-4260
- hsa-miR-609
- hsa-miR-6842-5p
- hsa-miR-10b-5p
- hsa-miR-4531
- hsa-miR-4756-3p
- hsa-miR-6747-5p
- hsa-miR-1227-5p
- hsa-miR-6752-5p
- hsa-miR-486-3p
- hsa-miR-5186
- hsa-miR-3919
- hsa-miR-124-5p
- hsa-miR-30a-5p
- hsa-miR-6880-5p
- hsa-miR-196a-5p
- hsa-miR-6835-5p
